COL9A2 (Homo sapiens): relations recorded in MSigDB transcription factor motif sets

COL9A2 has its expression controlled by CBFA2T2; CBFA2T3; LEF1; RUNX1.